Organism: Saccharomyces cerevisiae
Source: YeastEnrichr library PPI Hubs BioGRID 2018
Set type: interaction partners of the named gene

Genes (92):
ALB1 ARX1 ATG17 ATP3 BRX1 BUD20 BUD3 CIC1 DHH1 EBP2 ERB1 FPR4 HAS1 HHT1 HHT2 HTB2 IPI1 IPI3 LAS1 MAK21 MCM2 MRPS5 MRT4 MSL1 NAB2
NAP1 NIP7 NMD3 NOC2 NOC3 NOC4 NOG1 NOG2 NOP12 NOP15 NOP2 NOP4 NOP53 NOP7 NPL3 NSA2 NUG1 ORC3 PAB1 PUF3 PUF6 REA1 RLP24 RLP7 RPC19
RPC82 RPF2 RPL10 RPL11A RPL12A RPL14A RPL16A RPL17A RPL18A RPL1A RPL20A RPL20B RPL24A RPL24B RPL25 RPL26A RPL27A RPL2A RPL3 RPL31A RPL32 RPL35A RPL35B RPL4A RPL4B
RPL5 RPL6A RPL8A RPL9A RRP17 RRP5 RSA4 SBP1 SDA1 SPB1 SPB4 SPT5 TIF6 TOM1 VAM6 YDR131C YTM1

Set: RIX1
